# cohesin loader activity

Organism: Drosophila melanogaster
Source: Gene Ontology annotations
Aspect: molecular function
Evidence codes: IBA biological aspect of ancestor; IEA electronic annotation; IMP mutant phenotype

Facilitating a conformational change to load a cohesin complex around sister chromatids.

Genes annotated directly (2):
- Mau2 (Mau2 sister chromatid cohesion factor): enables, IBA
- Nipped-B (Nipped-B): enables, IMP (part of mitotic sister chromatid cohesion) PMID:20696838; IEA

Identifier: GO:0061775
Synonyms: cohesin loading activity
Parent terms: is a catalytic activity, acting on DNA
